Kinase: LIMK1 (LIM domain kinase 1)
Species: Homo sapiens
Database: KEA3, PhosphoSitePlus 2021 library
Content: substrates from PhosphoSitePlus

Substrates (2):
DSTN, CFL1
